# dcp-66 (Transcription factor dcp-66)

Organism: Caenorhabditis elegans
Source: TFLink, small- and large-scale evidence

Targets (1):
pgp-12
